absent adrenal medulla
Mus musculus, Mouse Genome Informatics, Mammalian Phenotype annotations of single-gene genotypes

absence of the inner portion of the adrenal gland that consists mainly of chromaffin cells which produce, store and secrete neurotransmitters such as epinephrine and norepinephrine

Identifier: MP:0000643
Synonyms: absent adrenal gland medulla; absent suprarenal gland medulla
Parent terms: is a abnormal adrenal medulla morphology

Genes whose perturbation gives this phenotype (2):
- Lepr (leptin receptor): Lepr<db-9J>/Lepr<db-9J>
- Nr3c1 (nuclear receptor subfamily 3, group C, member 1): Nr3c1<tm1Gsc>/Nr3c1<tm1Gsc> PMID:7628695
